Disease: Hydatidiform Mole
Organism: Homo sapiens
Source: DisGeNET, all sources
Class: Neoplastic Process
UMLS: C0020217

Score 0.3 or more (2):
- KHDC3L (KH domain containing 3 like, subcortical maternal complex member)
- NLRP7 (NLR family pyrin domain containing 7)

Score 0.1 to 0.3 (4):
- CDKN1C (cyclin dependent kinase inhibitor 1C)
- CORO1A (coronin 1A)
- MEI1 (meiotic double-stranded break formation protein 1)
- H3P47 (H3 histone pseudogene 47)

Score below 0.1, mostly text-mined (117):
- CIB2 (calcium and integrin binding family member 2)
- TP53 (tumor protein p53)
- BCL2 (BCL2 apoptosis regulator)
- ERBB2 (erb-b2 receptor tyrosine kinase 2)
- EGFR (epidermal growth factor receptor)
- HLA-DOA (major histocompatibility complex, class II, DO alpha)
- LEP (leptin)
- LGALS1 (galectin 1)
- MMP2 (matrix metallopeptidase 2)
- PLAGL1 (PLAG1 like zinc finger 1)
- PTEN (phosphatase and tensin homolog)
- SPP1 (secreted phosphoprotein 1)
- VEGFA (vascular endothelial growth factor A)
- CNMD (chondromodulin)
- NLRP2 (NLR family pyrin domain containing 2)
- HYMAI (hydatidiform mole associated and imprinted)
- ABO (ABO, alpha 1-3-N-acetylgalactosaminyltransferase and alpha 1-3-galactosyltransferase)
- ADA (adenosine deaminase)
- NR0B1 (nuclear receptor subfamily 0 group B member 1)
- AKT1 (AKT serine/threonine kinase 1)
- APOB (apolipoprotein B)
- ASCL2 (achaete-scute family bHLH transcription factor 2)
- BDNF (brain derived neurotrophic factor)
- CASP10 (caspase 10)
- FLVCR2 (FLVCR choline and putative heme transporter 2)
- CDH11 (cadherin 11)
- CDKN1A (cyclin dependent kinase inhibitor 1A)
- CDKN1B (cyclin dependent kinase inhibitor 1B)
- CDKN2A (cyclin dependent kinase inhibitor 2A)
- CGB3 (chorionic gonadotropin subunit beta 3)
- CHGB (chromogranin B)
- CHM (CHM Rab escort protein)
- CSF1 (colony stimulating factor 1)
- CSF1R (colony stimulating factor 1 receptor)
- CSF2 (colony stimulating factor 2)
- VCAN (versican)
- EDN1 (endothelin 1)
- EGF (epidermal growth factor)
- ERV3-1 (endogenous retrovirus group 3 member 1, envelope)
- FTL (ferritin light chain)
- GH1 (growth hormone 1)
- HIC1 (HIC ZBTB transcriptional repressor 1)
- HLA-A (major histocompatibility complex, class I, A)
- HLA-DRB1 (major histocompatibility complex, class II, DR beta 1)
- HOXC@ (homeobox C cluster)
- HOXC4 (homeobox C4)
- HOXC5 (homeobox C5)
- HOXC6 (homeobox C6)
- HOXC8 (homeobox C8)
- HOXC9 (homeobox C9)
- HOXC12 (homeobox C12)
- HOXC13 (homeobox C13)
- HSPA5 (heat shock protein family A (Hsp70) member 5)
- IGF1 (insulin like growth factor 1)
- IGF2 (insulin like growth factor 2)
- IGFBP1 (insulin like growth factor binding protein 1)
- IGH (immunoglobulin heavy locus)
- INHA (inhibin subunit alpha)
- ITGB1 (integrin subunit beta 1)
- KRT31 (keratin 31)
- MCL1 (MCL1 apoptosis regulator, BCL2 family member)
- MEFV (MEFV innate immunity regulator, pyrin)
- MAP3K1 (mitogen-activated protein kinase kinase kinase 1)
- MLH1 (mutL homolog 1)
- MRC1 (mannose receptor C-type 1)
- MSH2 (mutS homolog 2)
- NME1 (NME/NM23 nucleoside diphosphate kinase 1)
- PAEP (progestagen associated endometrial protein)
- PAK1 (p21 (RAC1) activated kinase 1)
- POU5F1 (POU class 5 homeobox 1)
- PPARG (peroxisome proliferator activated receptor gamma)
- HTRA1 (HtrA serine peptidase 1)
- PSG5 (pregnancy specific beta-1-glycoprotein 5)
- PSG6 (pregnancy specific beta-1-glycoprotein 6)
- PSMB9 (proteasome 20S subunit beta 9)
- RPE65 (retinoid isomerohydrolase RPE65)
- RRM2 (ribonucleotide reductase regulatory subunit M2)
- SOX2 (SRY-box transcription factor 2)
- STAT3 (signal transducer and activator of transcription 3)
- TEP1 (telomerase associated protein 1)
- TERC (telomerase RNA component)
- TERT (telomerase reverse transcriptase)
- TH (tyrosine hydroxylase)
- TIMP3 (TIMP metallopeptidase inhibitor 3)
- TK1 (thymidine kinase 1)
- TP53BP2 (tumor protein p53 binding protein 2)
- UVRAG (UV radiation resistance associated)
- ZBTB16 (zinc finger and BTB domain containing 16)
- PSCA (prostate stem cell antigen)
- TP63 (tumor protein p63)
- TNFSF14 (TNF superfamily member 14)
- SRGAP3 (SLIT-ROBO Rho GTPase activating protein 3)
- PPP1R13L (protein phosphatase 1 regulatory subunit 13 like)
- CKAP4 (cytoskeleton associated protein 4)
- PPP1R13B (protein phosphatase 1 regulatory subunit 13B)
- SRGAP2 (SLIT-ROBO Rho GTPase activating protein 2)
- PDCD4 (programmed cell death 4)
- CD274 (CD274 molecule)
- ERVW-1 (endogenous retrovirus group W member 1, envelope)
- ZBTB7A (zinc finger and BTB domain containing 7A)
- AKIRIN2 (akirin 2)
- GKN1 (gastrokine 1)
- HPSE2 (heparanase 2 (inactive))
- NANOG (Nanog homeobox)
- CGB5 (chorionic gonadotropin subunit beta 5)
- CGB8 (chorionic gonadotropin subunit beta 8)
- CGB1 (chorionic gonadotropin subunit beta 1)
- CGB2 (chorionic gonadotropin subunit beta 2)
- ZACN (zinc activated ion channel)
- PADI6 (peptidyl arginine deiminase 6)
- MIR21 (microRNA 21)
- PSG8 (pregnancy specific beta-1-glycoprotein 8)
- MIR196B (microRNA 196b)
- POU5F1P3 (POU class 5 homeobox 1 pseudogene 3)
- POU5F1P4 (POU class 5 homeobox 1 pseudogene 4)
- PSG10P (pregnancy specific beta-1-glycoprotein 10, pseudogene)
- H3P10 (H3 histone pseudogene 10)
